Organism: Candida parapsilosis CDC317
Source: Gene Ontology annotations
Aspect: molecular function
Evidence codes: IEA electronic annotation

Genes annotated directly (1):
- CPAR2_100420 (polyphosphatase): enables, IEA

GO term: bis(5'-adenosyl)-triphosphatase activity
Catalysis of the reaction: P(1),P(3)-bis(5'-adenosyl) triphosphate + H2O = ADP + AMP + 2 H+.
Identifier: GO:0047710
Parent terms: is a pyrophosphatase activity
